Organism: Schizosaccharomyces pombe
Source: PomBase single-locus phenotype annotations

Genes whose perturbation gives this phenotype (5):
- cdc17 (ATP-dependent DNA replication ligase Cdc17): cdc17-K42 (amino_acid_mutation, Not assayed or wild type, gel electrophoresis) PMID:7626804
- pmh1 (transcription factor TFIIK complex ubiquitin-protein ligase E3 subunit, Pmh1): pmh1-26 (amino_acid_mutation, Not assayed or wild type, Western blot assay) PMID:15829570
- psk1 (serine/threonine protein kinase S6K family Psk1): psk1delta (deletion, Western blot assay) PMID:24247430
- ssu72 (RNA polymerase II CTD phosphatase Ssu72): ssu72-C13S (amino_acid_mutation, Not assayed or wild type, Western blot assay) PMID:29899453
- tor1 (TORC2 serine/threonine protein kinase Tor1): tor1-T1972A (amino_acid_mutation, Not assayed or wild type, Western blot assay) PMID:24247430

Phenotype: normal protein threonine phosphorylation
A cellular process phenotype in which the phosphorylation of threonine residues of one or more specific proteins is normal (i.e. indistinguishable from wild type).
Identifier: FYPO:0004423
Synonyms: normal peptidyl-threonine phosphorylation
Parent terms: is a normal protein phosphorylation
